MYOCD (Homo sapiens): relations recorded in MSigDB transcription factor motif sets

MYOCD has its expression controlled by ATF3; CEBPA; FOXD3; FOXJ1; FOXJ2; FOXO4; HSF1; HSF2; MEF2A; NKX2-1; PCBP1; PITX2; RUNX2; TAL1; TBP; TCF3; TCF4; ZHX2; ZNF384.